PMC5803214-41598 2018 20791 MOESM3 ESM.xlsx-HIV-2 Vs Uninfected Control up-Unnamed 4
Homo sapiens, Enrichr library Rummagene signatures

Study: PMC5803214
Set type: gene sets mined from supplementary tables of open-access papers
Resource: https://rummagene.com/

Labelled up (315):
PTK2B, VGLL1, FURIN, BCL9L, TP53INP2, OR5H2, ERFE, EFCAB10, PRELID2, NIBAN3, ATOH7, MARCHF6, TMA16, KRT13, KRTAP1-1, BORCS8, SIPA1L3, BARX2, CHRNA1, UBXN11, ELMOD3, TRPM7, LDAH, ZNF324B, SLC25A36,
CGB5, OR2J1, CASKIN1, DIO2, CGB1, ZDHHC17, TSSK1A, POLR2F, KRTAP1-4, ZDHHC8, LHB, TM4SF1, FGD4, KRTAP10-11, EBF4, PCDHA11, NLRP4, MYO18A, KIF21A, CGB7, PNISR, GSN, ZNF324, KRTAP10-10, TRA2A,
CHAC1, VWA5B1, SLC25A20, TRIM52, DYSF, SMC4, LIMCH1, SERINC4, PROKR2, BMI1, OR5H8, ARHGAP17, NUTM2B, SHANK2, RAD21L1, OR1D2, TAF1A, LARP7, ARHGAP24, ATG9B, STRC, LCE1E, ADAMDEC1, SLC10A4, COL20A1,
AP1S3, CGB8, COL27A1, ZSCAN20, UMODL1, PKNOX2, NALCN, DENR, KRTAP10-5, ADAP1, SGO1, PRKAR1B, ZNF880, KLHL28, USP16, FICD, OR2M3, BAZ2A, PIEZO1, FIBIN, TCERG1, ACTL6B, GOLPH3, SNTG1, SRRM1,
OLR1, ZKSCAN7, CDHR1, EXOC8, PNLIPRP1, KRTAP10-12, IMPG1, ACLY, OFD1, FAAH, KSR2, TCF25, TMEM168, ZC3H12D, CIDEA, FCRL3, MOGAT1, SIRT6, BOD1L1, KRTAP10-1, ZBTB43, LRP1, STRCP1, NAP1L4, KRTAP3-3,
PDCD7, NAPRT, OR2J3, CECR2, FCRL5, EEF1AKMT2, WDFY3, MYRIP, TSSK1B, KRTAP10-6, CORO1C, ZNF780A, NFKBID, ERP44, WDR93, CUL2, NAA16, TTC24, PNMA8B, CDH7, NUTM2E, THEM4, BBX, PTPRC, GPM6B,
OR5H1, SPHKAP, NES, KRTAP1-5, LENG8, NUTM2F, PHACTR2, SRGAP2, KCTD12, CBX8, TBX21, SPATA6L, AKAP10, LDAF1, LENEP, DDX54, DDX17, MSL2, PBXIP1, SIX2, PRICKLE1, HIC2, XRRA1, KLF6, PLEKHH1,
PTGER3, KRT74, OR2M7, COPG1, KRTAP10-4, CELF1, CHIT1, OR2J2, RBM14, FETUB, PRPF39, ZC3H11B, MOBP, PIKFYVE, KRTAP10-8, NUTM2A, KRTAP10-3, EML4, DDX3X, TAF3, KRTAP1-3, ACSL3, ANKRD11, RRN3, BAIAP2L1,
RAP2C, ZNF12, TAOK1, KRTAP10-2, PDLIM7, GOLIM4, SPACA5, POGZ, NUTM2D, KRTAP10-9, OR2M5, ELN, ARHGEF28, KMT2E, GON4L, RRN3P2, OR1D5, SCHIP1, WSB1, PPAT, TMEM178A, OR2M2, CASTOR1, SNRNP40, LCE1C,
YY1AP1, AGER, GPX6, SFSWAP, ADRA2B, COMMD3-BMI1, SMC1A, SRSF9, PDCD11, CGB3, ZNF846, ZNF518A, ZC3H11A, PHLDA1, CGB2, CEP170, ZFAND5, LCE1B, NT5C2, MBD5, GAS2L3, RO60, RAP2A, TPR, CDC14B,
RBM14-RBM4, CHD9, SAT1, OR1I1, OR1D4, RCL1, TOP1, RANBP3, SACK1G, CDK15, GTF3C3, PPP1CB, COLGALT2, UFM1, TMEM40, TCF7L2, ELF1, CRIP1, NCOA2, YWHAH, SCAPER, TSC22D2, PRDM2, TCL1B, ZMYM2,
PRSS16, EIF4E, STXBP4, ARHGAP42, SLC22A17, SLC30A10, KRT35, NXNL2, RBBP4, NMUR1, ABCD3, ZNF852, TNFRSF12A, IMMT, ANKRD12, SYCE2, NBEAL1, ZDHHC21, SHPRH, IL1RN, EHBP1L1, INTS3, ASXL2, HAS1, CDC14C,
OR5H15, PPP2R1A, FSTL5, TIPE1, TBL1XR1, USP15, PCDHB4, OR1C1, SPACA5B, TPM3, VASP, INTU, GPX7, NUTM2G, FOS
